Organism: Homo sapiens
Source: Harmonizome dataset COMPARTMENTS Curated Protein Localization Evidence Scores
Set type: cellular component
Association: protein-cellular component associations by integrating evidence from manual literature curation
Measurement: association by literature curation

Genes (9):
PFDN2, PFDN6, URI1, UXT, PFDN1, PFDN5, PFDN4, PDRG1, VBP1

Set: prefoldin complex
A multisubunit chaperone that is capable of delivering unfolded proteins to cytosolic chaperonin, which it acts as a cofactor for. In humans, the complex is a heterohexamer of two PFD-alpha and four PFD-beta type subunits. In Saccharomyces cerevisiae, it also acts in the nucleus to regulate the rate of elongation by RNA polymerase II via a direct effect on histone dynamics. (Gene Ontology, GO_0016272)
